nuclear membrane
Homo sapiens, Harmonizome dataset GO Cellular Component Annotations 2015

Either of the lipid bilayers that surround the nucleus and form the nuclear envelope; excludes the intermembrane space. (Gene Ontology, GO_0031965)

Link: http://amigo.geneontology.org/amigo/term/GO:0031965
Set type: cellular component

Genes (245):
AAAS ABL1 ADRA1A ADRA1B AEN AHCTF1 AK9 AKAP6 AKIRIN1 ALOX5 ALOX5AP ANXA4 APEH AQP1 ATP11B ATP1B4 ATP2A3 BCL2 BCL2L1 BCL2L10 BRAP BRIP1 C2orf42 CBX3 CCND2
CDC14B CDK4 CEP131 CEP170 CEP70 CEPT1 CERS2 CERS3 CERS4 CERS5 CERS6 CLIC1 CLN6 CMTM3 CNEP1R1 COTL1 CPTP CTDNEP1 CUEDC2 DDX19A DDX19B DGKH DHCR7 DHRS4 DISP3
DMPK DNAJC1 DNAJC2 DPY19L1 DPY19L2 DPY19L3 DPY19L4 DTL DTX2 ECT2 EDNRA EDNRB EGFR EI24 EMD EPC1 ERBIN ERN1 FAM169A FAM76B FZR1 GAPDH GCH1 GCHFR GHRHR
GNAQ GRK5 GTPBP4 GUCY2D GUCY2F H2BW1 HAX1 HPN HSD17B1 IFI27 IL15RA INA INTS1 INTS2 IPO5 ITPR1 ITPR3 KASH5 KAT8 KCNH1 KLK6 KPNB1 LBR LEMD2 LEMD3
LMNA LMNB1 LMNB2 LPIN1 LRPPRC LTC4S MACO1 MAPKAPK3 MATR3 MCM3AP MED7 MINDY3 MRPL19 MRPS14 MRPS15 MRPS23 MRTO4 MTDH MX1 MYO6 MYOF MYORG NAV3 NBAS NDC1
NDUFB4 NLRP6 NOC4L NOS1AP NPAP1 NR4A1 NRM NSMF NUP107 NUP133 NUP153 NUP155 NUP205 NUP210 NUP35 NUP42 NUP50 NUP54 NUP58 NUP62 NUP85 NUP93 NUP98 NXNL1 OSBPL3
OSBPL6 OSBPL8 PAFAH1B1 PAK1 PCM1 PDCD6 PHF20 PHF8 PLCB1 PLCD4 PML PNPLA7 POM121 PRICKLE1 PRICKLE2 PRKG2 PRPF38A PSEN1 PSEN2 PTGDS PUM2 QSOX2 RAE1 RANBP2 RANGAP1
RAP1GAP2 RB1CC1 RBM15 RCC1 RECQL5 REPIN1 RETSAT RNF13 RNF6 RPS6KA2 RRP12 SCAI SCRN1 SENP1 SENP2 SEPHS1 SHISA5 SHOX2 SIGMAR1 SIRT1 SIX2 SLC16A3 SLC29A2 SLC30A1 SMAD1
SMAD3 SNCA SORT1 SUMO1 SUN1 SUN2 SUN5 SYNE1 SYNE2 SYNE3 TBC1D20 TEX10 TFPT TMC6 TMC8 TMEM109 TMEM176B TMEM18 TMEM201 TMEM38A TMEM38B TMEM97 TMPO TNKS TNRC18
TOR1A TOR1AIP1 TOR1AIP2 TOR1B TPR TRIM27 TSGA10 TSPO TXLNG UNC50 WDFY3 WDR3 WTAP XPO1 YBX1 ZC3HC1 ZMPSTE24 ZNF224 ZNF354C ZZZ3
